Capsaicin
Homo sapiens, DSigDB

Evidence: PubChem bioassay activity

Targets (8):
- NR1I2 (nuclear receptor subfamily 1 group I member 2): Potency 39.8107 uM
- ALDH1A1 (aldehyde dehydrogenase 1 family member A1): Potency 1.9953 uM; Potency 15.8489 uM
- NFE2L2 (NFE2 like bZIP transcription factor 2): Potency 42.1632 uM; Potency 47.2767 uM; Ratio Potency (uM) 47.2767 uM
- TDP1 (tyrosyl-DNA phosphodiesterase 1): Potency 8.9125 uM; Potency 11.2202 uM; Potency 29.8554 uM
- TRPV1 (transient receptor potential cation channel subfamily V member 1): Potency 0.0912 uM
- CYP19A1 (cytochrome P450 family 19 subfamily A member 1)
- CYP3A4 (cytochrome P450 family 3 subfamily A member 4): Potency 2.5119 uM
- PLA2G7 (phospholipase A2 group VII)
